Organism: Caenorhabditis elegans
Source: WormEnrichr library GO Biological Process GeneRIF Predicted zscore
Set type: genes predicted for the term from their co-expression with genes already linked to it

Genes (200):
ama-1, ani-1, apc-1, apc-17, apr-1, arid-1, aspm-1, athp-1, atm-1, attf-3, B0511.12, bltp-2, C06A1.4, C08F8.3, C32D5.10, C50B6.3, C50F2.2, cbd-1, cdk-2, cdt-2, ced-3, ced-9, chs-1, citk-2, cpb-3,
cpg-1, cye-1, cyk-4, D1044.6, dgtr-1, dna-2, dnsn-1, dog-1, duo-1, duo-3, ect-2, efl-1, egg-4, egg-5, elli-1, emb-5, F26F2.7, F26G1.1, F31F6.3, F33E11.3, F54E12.2, F56C9.6, gla-3, gld-4, glp-1,
gon-4, gsox-1, H04D03.2, H05L14.2, hat-1, hcp-1, hcp-2, hcp-4, hcp-6, him-1, him-17, him-6, hira-1, hpo-40, hrde-1, hrpu-1, hsr-9, htp-3, icp-1, ifet-1, inpp-4B, ints-2, isw-1, K11H3.4, K12D12.5,
kca-1, kin-4, klp-18, klp-19, lat-1, lem-4, let-711, lex-1, lin-13, lin-36, lin-5, M04F3.5, M106.2, maph-1.2, mat-1, mcd-1, mcm-2, mel-28, memi-1, memi-2, mes-4, met-2, mex-1, mip-2, morc-1,
mre-11, mrp-4, msh-6, mut-7, nasp-2, nefr-1, nemp-1, nmy-2, nos-1, nos-3, npp-10, npp-14, npp-15, npp-21, npp-3, npp-6, npp-7, npp-8, npp-9, ntl-2.2, orc-1, par-3, par-4, parp-1, phf-10,
pid-5, pig-1, plk-1, pold-1, pole-1, ppm-1.D, pqn-59, prg-1, prp-8, puf-10, puf-11, puf-8, R119.1, rcor-1, rga-3, rga-4, rict-1, rif-1.1, rme-2, rmh-1, rnp-8, rod-1, rrf-3, rsa-2, sas-1,
scc-1, scc-2, scc-3, sep-1, set-9, sin-3, sinh-1, smc-3, smc-4, smc-6, smgl-2, snpc-4, snrp-200, spd-1, spd-5, sqv-5, srgp-1, sumv-1, T07C4.3, T19B4.5, T23H2.3, taf-6.2, tbcd-1, tim-1, tlk-1,
top-2, trr-1, uba-2, ubr-5, ulp-2, unc-71, usp-48, W04A8.6, wago-1, wdr-5.3, wee-1.3, xpf-1, Y119C1A.1, Y41D4B.4, Y48G1BL.5, Y48G1C.8, Y53F4B.9, Y56A3A.16, Y57A10A.31, Y65A5A.2, Y77E11A.7, ztf-20, zwl-1, zyg-12, zyg-9

Set: mitotic spindle elongation (GO:0000022)
